Organism: Homo sapiens
Source: CellMarker 2.0
Tissue: Breast
Condition: normal

Marker genes (2):
- CD19 (CD19 molecule): experiment (PMID 33950524)
- CD79A (CD79a molecule): experiment (PMID 33950524)

Cell type: B cell, Breast
Cell Ontology: CL:0000236
Papers: A single-cell RNA expression atlas of normal, preneoplastic and tumorigenic states in the human breast. The EMBO journal 2021 (PMID 33950524)
